peptide hormone receptor binding
Canis lupus familiaris, Gene Ontology annotations

Binding to a receptor for a peptide hormone.

Identifier: GO:0051428
Synonyms: polypeptide hormone receptor binding
Parent terms: is a hormone receptor binding
Child terms with annotated genes: gonadotropin-releasing hormone receptor binding (1); thyrotropin-releasing hormone receptor binding (3); corticotropin-releasing hormone receptor binding (5)
Aspect: molecular function
Evidence codes: IBA biological aspect of ancestor; IEA electronic annotation; ISS sequence or structural similarity

Genes annotated directly (7):
- ADCYAP1 (adenylate cyclase activating polypeptide 1): enables, IEA
- CCK (cholecystokinin): enables, IEA
- GHRH (growth hormone releasing hormone): enables, IBA; IEA
- LEP (leptin): enables, IEA
- PTH (parathyroid hormone): enables, ISS
- PTHLH (parathyroid hormone like hormone): enables, ISS; IBA
- VIP (vasoactive intestinal peptide): enables, IBA; IEA

Further genes annotated to more specific terms (9):
- CRH (corticotropin releasing hormone)
- GNAO1 (G protein subunit alpha o1)
- GNAS (GNAS complex locus)
- GNRH1 (gonadotropin releasing hormone 1)
- GPHA2 (glycoprotein hormone alpha 2)
- GPHB5 (glycoprotein hormone subunit beta 5)
- PSMC5 (proteasome 26S subunit, ATPase 5)
- UCN (urocortin)
- UCN3 (urocortin 3)
